rRNA transport
Rattus norvegicus, Gene Ontology annotations

The directed movement of rRNA, ribosomal ribonucleic acid, into, out of or within a cell, or between cells, by means of some agent such as a transporter or pore.

Identifier: GO:0051029
Parent terms: is a RNA transport
Child terms with annotated genes: rRNA import into mitochondrion (3)
Aspect: biological process
Evidence codes: ISO sequence orthology; ISS sequence or structural similarity

Genes annotated directly (1):
- Tst (thiosulfate sulfurtransferase): involved in, ISS; ISO

Further genes annotated to more specific terms (2):
Mrpl18 Pnpt1
